# TG(20:5(5Z,8Z,11Z,14Z,17Z)/18:3(6Z,9Z,12Z)/20:5(5Z,8Z,11Z,14Z,17Z))

Organism: Homo sapiens
Source: Harmonizome dataset HMDB Metabolites of Enzymes
Set type: metabolite
Association: protein-metabolite associations by manual literature curation
Measurement: association by literature curation

Genes (34):
APOA1, APOA4, APOA5, APOB, APOC3, APOE, CD36, CEL, CES1, CETP, CPT1A, CPT1B, CPT2, DGAT1, DGAT2, LIPA, LIPC, LIPE, LIPF, LIPG, LPL, MGLL, MOGAT1, MOGAT2, MOGAT3,
MTTP, P4HB, PLB1, PNLIP, PNLIPRP1, PNLIPRP2, PNPLA3, PNPLA4, SLC27A1

Link: http://www.hmdb.ca/metabolites/HMDB55749
